Organism: Homo sapiens
Source: ChEA3 tissue library, heart
Content: genes co-expressed with the factor in samples of this tissue

Co-expressed genes (300):
EBF1, EBF3, COL15A1, MEOX2, DDX60, NFIA, PDE8A, CYP4V2, PCGF5, ABCC9, PARP9, NR3C2, SMARCA2, TMOD2, DDX60L, FBXL3, C3orf70, ZNF25, NFIB, LYRM7, DNAAF9, PARP14, LHFPL6, PTPRM, SLFN11,
SOS2, CSGALNACT1, ZNF662, CLK4, NAPG, FCHO2, FCHSD2, ZMYM6, MDFIC, DCN, RNF180, PURA, PLXDC1, PDE1C, RFTN2, ZNF585B, CYSLTR2, CAV2, VPS36, GSAP, ARPIN, PAG1, ESYT2, KATNAL1, NR3C1,
MFSD6, IFIT5, ANGPTL1, SPARCL1, DPP8, TNXB, ZNF559, ECM2, MFN1, NEGR1, ZMYND11, SH3D19, BIVM, ZC3H12C, BRD10, ZNF41, CCSER2, PHLDB2, ANK2, APPL1, ANKRD29, FAM120A, ZEB2, GTPBP10, BICRAL,
NIBAN1, FBXW7, MTMR10, FRY, OSBPL1A, SAMD8, MINDY2, RASSF9, CEP112, HECW2, CD34, CDH23, N4BP2L2, AKAP6, TRAK2, PTGR3, TENT2, ESR1, RBMS3, NHLRC2, ABCA10, GASK1B, ITPR1, THSD4, ARMC2,
TLL2, ADGRB3, HCFC2, UBR2, UBR3, LNPEP, STAM2, CD109, EZH1, BMPR2, SETDB2, ARHGEF12, TCAIM, PPFIBP1, FBXO3, ZFP3, ZYG11B, SPTBN1, KAT2B, OAS3, AL354822.1, SPG11, KCNA2, IFI44, AKAP11,
DIPK2B, VWA8, ITIH5, SFMBT2, VSTM4, MTUS1, ICA1L, IGIP, TACC1, CD36, TSHZ1, PCDH12, ASH1L, GPR155, ST8SIA6, LPP, ATE1, ZBTB25, PPARGC1B, PCBD2, DPY19L2, ITGA6, TMEM67, PPP2R5C, RBL2,
TGFBR2, RASAL2, FGF1, NDUFS1, NCOA2, KCTD18, LAMA3, TUBE1, KCTD9, SGCB, PLXNC1, A2M, PDE7B, FNIP1, TARS3, PMP22, KITLG, FGD4, IGF1, PTGER4, AKAP19, IGSF10, ZEB1, CASQ2, FAABTP,
GZF1, SFMBT1, ABCA6, NEK7, RAPGEF5, IL15, GAS7, KLHL7, MAP4K3, ATG14, RGS6, OPHN1, KPNA4, ANKH, IFI44L, TBC1D4, GAB3, NR1D2, PRXL2C, PRRX1, UBR1, TGFBR3, AR, NLRC3, CDH19,
SPIRE1, TAOK3, LAMA2, ITGA1, PRKAR1A, TENT5A, CLIC5, RMDN1, GVINP1, SAR1B, PLD1, RIC8B, IFIT3, STARD8, RNASEL, ZNF680, SLC14A1, KIF5B, SAMD4A, B3GLCT, HEATR5B, MKLN1, PLPP3, TNS1, PTGR2,
SIDT1, PEAK1, PDZD2, PPP1R12B, FOXN2, PLCL1, ADCYAP1R1, PPARA, IFNAR1, PRKAA2, KCND3, CTSO, SGCD, CUL4A, CARD8, ZNF619, GIT2, MAP3K2, CCDC91, PDE12, RCOR3, ENPEP, LATS1, CFLAR, LDLRAD4,
NNT, SLAIN2, SETD7, OPA1, ZZEF1, LMBRD1, PLEKHA3, STEAP2, ADAM23, SOCS5, RNF115, CNRIP1, ARL15, KLHDC1, TRAK1, ENPP4, SLC16A7, NRIP2, PIK3CA, ZNF577, IFIH1, TRMT9B, DPY19L2P1, CPEB3, CD58,
GABRE, PKD1L1, APOL3, HSDL2, ZNF780B, SNX1, TSPAN12, GBP4, VCPIP1, PHC3, MTMR9, XIAP, PIK3R1, ZNF248, GK5, MS4A2, VAMP4, GOLGA4, GLIPR1L2, NRP1, PCYT1A, LMOD3, TACC2, AHNAK, PPP3CB

Transcription factor: EBF2 (EBF transcription factor 2)
